regulation of glutamate receptor signaling pathway (GO:1900449)
Caenorhabditis elegans, WormEnrichr library GO Biological Process AutoRIF

Set type: genes linked to the term through PubMed papers that mention both

Genes (36):
ckk-1, ins-1, skn-1, acr-2, npr-18, daf-3, mgl-1, dlk-1, daf-8, npr-9, vglu-2, F44E2.3, casy-1, daf-16, unc-25, lig-4, daf-1, glc-3, F46C5.9, dnj-17, unc-11, cmk-1, mgl-2, glr-1, daf-14,
nlp-9, gpb-2, klp-4, rab-5, rpm-1, daf-7, nlp-1, hsp-70, dbl-1, eat-4, crh-1
